cranioectodermal dysplasia 1
Drosophila melanogaster, Alliance of Genome Resources disease annotations

A cranioectodermal dysplasia that has material basis in homozygous or compound heterozygous mutation in the IFT122 gene on chromosome 3q21.

Identifier: DOID:0080803
Synonyms: CED1; Levin syndrome I
Parent terms: is a cranioectodermal dysplasia
Evidence codes: IEA electronic annotation

Associated genes (1):
- Oseg1 (Outer segment 1): implicated via orthology, IEA based on IFT122 (Hsa)
